# allergic symptom

Organism: Homo sapiens
Source: DisGeNET, all sources
Class: Sign or Symptom

Score below 0.1, mostly text-mined (37):
FOXP3, IFNG, IGHE, IL4, IL13, PVALB, JAG1, SERPING1, HDC, HIF1A, HRH1, IL5, IL9, IL10, IL17A, CXCL10, LGALS9, NOTCH1, RNASE3, CCL11, CCL17, SPP1, TLR2, TNFSF4, TNFRSF4,
VEGFA, SEMA3A, UBD, LILRB4, SIRT1, CHIA, IL21, NOD2, TSLP, NLRP3, NPSR1, MIR133B

UMLS: C0740903
